# sensory neuron axon guidance

Organism: Mus musculus
Source: Gene Ontology annotations
Aspect: biological process
Evidence codes: IEA electronic annotation; IMP mutant phenotype

The process in which the migration of an axon growth cone of a sensory neuron is directed to a specific target site in response to a combination of attractive and repulsive cues. A sensory neuron is an afferent neuron conveying sensory impulses.

Genes annotated directly (3):
- Gbx1 (gastrulation brain homeobox 1): acts upstream of or within, IMP (occurs in spinal cord) PMID:23418536
- Nrp1 (neuropilin 1): involved in, IMP PMID:18356247; IEA
- Nrp2 (neuropilin 2): involved in, IMP PMID:18356247; IEA

Identifier: GO:0097374
Parent terms: is a axon guidance
